metaphase to anaphase transition defect
Caenorhabditis elegans, WormBase phenotype annotations

Cells exhibit variations in the process whereby a cell progresses from metaphase to anaphase, compared to control. Metaphase is the second stage of chromosome segregation in the cell cycle where chromosomes become aligned on the equatorial plate of the cell and anaphase is the stage where sister chromatids (or homologous chromosomes) separate and migrate towards the poles of the spindle.

Identifier: WBPhenotype:0001496
Synonyms: metaphase to anaphase transition fails
Parent terms: is a cell cycle variant
Child terms with annotated genes: meiosis metaphase to anaphase transition block (11); mitotic metaphase to anaphase transition defect (7)

Genes whose perturbation gives this phenotype (6):
- fzy-1 (WD repeat-containing protein fzy-1): (allele) WBPaper00037650
- mat-3 (Cell division cycle protein 23 homolog): (allele) WBPaper00024252
- such-1 (Suppressor of spindle checkpoint defect 1): (allele) WBPaper00037650
- emb-27 (Cell division cycle protein 16 homolog): (allele) WBPaper00037650
- ZK177.14: (allele) WBPaper00037650
- Y66D12A.16 (DUF1604 domain-containing protein;SMAP domain-containing protein;Spen family transcriptional repressor): (allele) WBPaper00037650

Further genes annotated to more specific terms (13):
apc-1, cdc-26, cdc-48.3, cks-1, emb-1, emb-30, K10D2.5, mat-1, nft-1, rpt-6, top-3A, W10C6.3, zyg-11
